Organism: Schizosaccharomyces pombe
Source: PomBase single-locus phenotype annotations

Genes whose perturbation gives this phenotype (1):
- pkd2 (plasma membrane TRP-like calcium ion channel Pkd2): pkd2-B42 (amino_acid_deletion_and_mutation, Not assayed or wild type, microscopy) PMID:35099006; pkd2+ (wild_type, Knockdown, microscopy) PMID:31116668

Phenotype: cell deflation and reinflation
A cellular process phenotype observed in the vegetative growth phase of the life cycle in which a cell shrinks temporarily, but then recovers its original size.
Identifier: FYPO:0006901
Synonyms: cell deflation and reinflation during vegetative growth; vegetative cell deflation and reinflation
Parent terms: is a abnormal cellular process during vegetative growth
